Organism: Homo sapiens
Source: Rat Genome Database disease ontology annotations
Evidence codes: EXP inferred from experiment; IAGP association of genotype and phenotype

Genes annotated directly (1):
- RFT1 (RFT1 glycolipid translocator homolog): EXP from CTD; IAGP from ClinVar; IAGP from OMIM; 5 more

Disease: congenital disorder of glycosylation In
A congenital disorder of glycosylation I that is characterized by poorly coordinated suck resulting in difficulty feeding and failure to thrive, myoclonic jerks with hypotonia and brisk reflexes progressing to a seizure disorder, roving eyes, developmental delay, poor to absent visual contact, and sensorineural hearing loss and has material basis in homozygous or compound heterozygous mutation in the RFT1 gene on chromosome 3p21.
Identifier: DOID:0080566
Synonyms: CDG1N; CDG In; CDGIn; congenital disorder of glycosylation 1n; congenital disorder of glycosylation, type 1N; congenital disorder of glycosylation, type In
Parent terms: is a congenital disorder of glycosylation type I; is a autosomal recessive disease
